CORUM Protein Complexes
Organism: Homo sapiens
Source: Harmonizome
Proteins participating in complexes by manual literature curation

TNFSF13B (TALL1 homo-oligomer complex)
ECSIT, SMAD1, SMAD4 (Ecsit complex (Smad1-Smad4-Ecsit2))
BRCA1, CTBP1, RBBP8 (BRCA1-CtIP-CtBP complex)
KHDRBS1, PPP1R13B (ASPP1-SAM68 complex)
RFC1, RFC2, RFC3, RFC4, RFC5 (RFC complex; A complex of five polypeptides in eukaryotes, and two in prokaryotes, that loads the DNA polymerase processivity factor proliferating cell nuclear antigen (PCNA) onto DNA, thereby permitting processive DNA synthesis catalyzed by DNA polymerase. (Gene Ontology, GO_0005663))
ITGB1, NRP1 (ITGB1-NRP1 complex)
APC, AXIN1, CTNNB1, GSK3B (AXIN-APC-betaCatenin-GSK3B complex; A cytoplasmic protein complex containing glycogen synthase kinase-3-beta (GSK-3-beta), the adenomatous polyposis coli protein (APC), and the scaffolding protein axin, among others; phosphorylates beta-catenin, targets it for degradation by the proteasome. (Gene Ontology, GO_0030877))
ITGA11, ITGB1 (ITGA11-ITGB1 complex)
DOCK1, ELMO1, RAC1 (ELMO1-DOCK1-RAC1 complex)
LLGL2, PARD6B, PRKCI (LLGL2-PAR-6B-PRKCI complex)
DCP1A, DCP2, DDX6, EDC3, EDC4 (Decapping complex)
SNAP23, STX4 (SNARE complex (STX4, SNAP23))
STX6, STX7, VTI1B (SNARE complex (Vti1b, Stx6, Stx7))
DNMT3A, MYC, ZBTB17 (MYC-DNMT3A-ZBTB17 complex)
ITGAV, ITGB3, CCN3 (ITGAV-ITGB3-NOV complex)
EP300, ING1 (p33ING1b-p300 complex)
ERG, ETS2 (ETS2-ERG complex)
CTNND2, ORAI1, TRPC1 (TRPC1-STIM1-ORAI1 complex)
GATA1, ZFPM1 (Gata1-Fog1 complex)
CASC3, EIF4A3, MAGOH, RBM8A (Exon junction complex (EIF4A3-MLN51-MAGOH-Y14))
ARMC8, MAEA, MKLN1, RANBP9, RMND5A (CTLH complex)
SKI, SMAD2, SMAD4 (SKI-SMAD2-SMAD4 pentameric complex)
MALT1, TRAF2 (TRAF2-MALT1 complex)
KSR1, MAPK1, YWHAE, YWHAG, YWHAH, YWHAQ (B-Ksr1-MEK-MAPK-14-3-3 complex)
ITGA7, RABIF (Mss4-Itga7 complex)
BARD1, BRCA1, ABRAXAS1, UIMC1 (BRCA1 A complex; A protein complex that contains the BRCA1-BARD1 heterodimer, RAP80/UIMC1, BRCC3/BRCC36, BRE/BRCC45, FAM175A/CCDC98/Abraxas and MERIT40/NBA1, and specifically recognizes and binds K63-linked polyubiquitin chains present on histone H2A and H2AX at DNA damage sites. (Gene Ontology, GO_0070531))
BRAF, KSR1, MAP2K1, RAF1, YWHAE (MAP2K1-BRAF-RAF1-YWHAE-KSR1 complex)
GATA2, LMO2, TAL1, TCF3 (Gata2-Tal1-Tcf3-Lmo2 complex; A protein complex that contains the zinc finger transcription factor GATA2, the LIM domain protein Lmo2 (RBTN2), the basic helix-loop-helix protein TAL1 and its binding partner TCF3. The complex is involved transcriptional regulation in hematopoiesis. (Gene Ontology, GO_0070354))
ECSIT, SMAD1 (Ecsit complex (Ecsit2-Smad1))
ADAM12, ITGA9, ITGB1 (ITGA9-ITGB1-ADAM12 complex; A protein complex that consists of an alpha9-beta1 integrin complex bound to the transmembrane metallopeptidase ADAM12. (Gene Ontology, GO_0071068))
